Organism: Danio rerio
Source: FishEnrichr library Phenotype GeneRIF
Set type: genes linked to the term through PubMed papers that mention both

Genes (16):
- shha (sonic hedgehog signaling molecule a)
- wnt9a (wingless-type MMTV integration site family, member 9A)
- gli1 (GLI family zinc finger 1)
- hmgcs1 (3-hydroxy-3-methylglutaryl-CoA synthase 1 (soluble))
- 192346
- scfd1 (sec1 family domain containing 1)
- fgf3 (fibroblast growth factor 3)
- frzb (frizzled related protein)
- gpc4 (glypican 4)
- fgf8a (fibroblast growth factor 8a)
- kif5ba (kinesin family member 5B, a)
- ihha (Indian hedgehog signaling molecule a)
- wnt5b (wingless-type MMTV integration site family, member 5b)
- has2 (hyaluronan synthase 2)
- ptk2ab (protein tyrosine kinase 2ab)
- wls (Wnt ligand secretion mediator)

Gene set: chondrocyte development
